CHLOROFORM
Homo sapiens, DSigDB

Evidence: PubChem bioassay activity

Targets (2):
- GNAI1 (G protein subunit alpha i1)
- RGS12 (regulator of G protein signaling 12)
